# increased erythrocyte cell number

Organism: Rattus norvegicus
Source: Rat Genome Database, Mammalian Phenotype annotations

greater number of the cells that transport oxygen, red blood cells, per unit

Genes whose perturbation gives this phenotype (1):
- Gla (galactosidase, alpha): PMID:34320241

Identifier: MP:0003131
Synonyms: increased erythrocyte count; increased RBC count; increased RBC number; increased red blood cell count; increased red blood cell number
Parent terms: is a abnormal erythrocyte cell number; is a increased myeloid cell number
